acute inflammatory response to non-antigenic stimulus
Rattus norvegicus, Gene Ontology annotations

An acute inflammatory response to non-antigenic stimuli such as heat or physical trauma.

Identifier: GO:0002525
Parent terms: is a acute inflammatory response
Aspect: biological process
Evidence codes: IDA direct assay

Genes annotated directly (1):
- Casp6 (caspase 6): involved in, IDA PMID:18175566
